peripheral nervous system neoplasm
Danio rerio, Alliance of Genome Resources disease annotations

A nervous system cancer that is located in the peripheral nervous system.

Identifier: DOID:1192
Synonyms: neoplasm of peripheral nerve; peripheral nerve neoplasm; peripheral nerve neoplasms; Peripheral Nerve Neoplasms, Benign; Peripheral Nerve Neoplasms, Malignant; Peripheral Nerve Neoplastic Infiltration
Parent terms: is a nervous system cancer; is a peripheral nervous system disease; is a Nervous System Neoplasms
Child terms with annotated genes: autonomic nervous system neoplasm (38); cranial nerve malignant neoplasm (4); peripheral nerve sheath neoplasm (21); Nerve Sheath Neoplasms (42)
Evidence codes: IEA electronic annotation

Associated genes (5):
- hgfa (hepatocyte growth factor a): marker via orthology, IEA based on HGF (Hsa)
- hgfb (hepatocyte growth factor b): marker via orthology, IEA based on HGF (Hsa)
- met (MET proto-oncogene, receptor tyrosine kinase): marker via orthology, IEA based on MET (Hsa)
- ptena (phosphatase and tensin homolog A): implicated via orthology, IEA based on PTEN (Hsa)
- ptenb (phosphatase and tensin homolog B): implicated via orthology, IEA based on PTEN (Hsa)

Further genes annotated to more specific terms (74):
- alk (ALK receptor tyrosine kinase)
- alkal1 (ALK and LTK ligand 1)
- alkal2a (ALK and LTK ligand 2a)
- alkal2b (ALK and LTK ligand 2b)
- alox5ap (arachidonate 5-lipoxygenase activating protein)
- arid1aa (AT-rich interaction domain 1Aa)
- arid1ab (AT-rich interaction domain 1Ab)
- arid1b (AT-rich interaction domain 1B)
- atad5a (ATPase family AAA domain containing 5a)
- atad5b (ATPase family AAA domain containing 5b)
- bdnf (brain derived neurotrophic factor)
- bglap (bone gamma-carboxyglutamate protein)
- bglapl (bone gamma-carboxyglutamate (gla) protein, like)
- cav1 (caveolin 1)
- cdkn1a (cyclin dependent kinase inhibitor 1A)
- cdkn2 (cyclin dependent kinase inhibitor 2)
- chaf1a (chromatin assembly factor 1, subunit A (p150))
- coq6 (coenzyme Q6 monooxygenase)
- cyp2y3 (cytochrome P450, family 2, subfamily Y, polypeptide 3)
- ercc2 (ERCC excision repair 2, TFIIH core complex helicase subunit)
- fgfr1a (fibroblast growth factor receptor 1a)
- fgfr1b (fibroblast growth factor receptor 1b)
- gas7a (growth arrest specific 7a)
- gdnfa (glial cell derived neurotrophic factor a)
- gdnfb (glial cell derived neurotrophic factor b)
- hif1aa (hypoxia inducible factor 1 subunit alpha a)
- hif1ab (hypoxia inducible factor 1 subunit alpha b)
- igf1 (insulin like growth factor 1)
- igf1ra (insulin like growth factor 1a receptor)
- igf1rb (insulin like growth factor 1b receptor)
- igfbp3 (insulin like growth factor binding protein 3)
- kdm4b (lysine demethylase 4B)
- kdr (kinase insert domain receptor (a type III receptor tyrosine kinase))
- kif1b (kinesin family member 1B)
- kita (KIT proto-oncogene, receptor tyrosine kinase a)
- kitb (KIT proto-oncogene, receptor tyrosine kinase b)
- lats2 (large tumor suppressor kinase 2)
- lin28b (lin-28 RNA binding posttranscriptional regulator B)
- llgl1 (LLGL scribble cell polarity complex component 1)
- llgl2 (LLGL scribble cell polarity complex component 2)
- ltk (leukocyte receptor tyrosine kinase)
- lztr1 (leucine zipper like post translational regulator 1)
- mtfp1 (mitochondrial fission process 1)
- mxi1 (max interactor 1, dimerization protein)
- mycn (MYCN proto-oncogene, bHLH transcription factor)
- ndr1 (nodal-related 1)
- ndr2 (nodal-related 2)
- nf1a (neurofibromin 1a)
- nf1b (neurofibromin 1b)
- nf2a (NF2, moesin-ezrin-radixin like (MERLIN) tumor suppressor a)
- nf2b (NF2, moesin-ezrin-radixin like (MERLIN) tumor suppressor b)
- nkain2 (sodium/potassium transporting ATPase interacting 2)
- nme2a (NME/NM23 nucleoside diphosphate kinase 2a)
- nme2b.1 (NME/NM23 nucleoside diphosphate kinase 2b, tandem duplicate 1)
- nme2b.2 (NME/NM23 nucleoside diphosphate kinase 2b, tandem duplicate 2)
- nsd1a (nuclear receptor binding SET domain protein 1a)
- nsd1b (nuclear receptor binding SET domain protein 1b)
- ntrk1 (neurotrophic tyrosine kinase, receptor, type 1)
- pecam1a (platelet and endothelial cell adhesion molecule 1a)
- pecam1b (platelet and endothelial cell adhesion molecule 1b)
- phox2ba (paired like homeobox 2Ba)
- phox2bb (paired like homeobox 2Bb)
- serpine1 (serpin peptidase inhibitor, clade E (nexin, plasminogen activator inhibitor type 1), member 1)
- si:zfos-411a11.2 (si:zfos-411a11.2)
- six1a (SIX homeobox 1a)
- six1b (SIX homeobox 1b)
- smarcb1a (SWI/SNF related BAF chromatin remodeling complex subunit B1a)
- smarcb1b (SWI/SNF related BAF chromatin remodeling complex subunit B1b)
- snrpe (small nuclear ribonucleoprotein polypeptide E)
- spaw (southpaw)
- tp53 (tumor protein p53)
- tp73 (tumor protein p73)
- vegfaa (vascular endothelial growth factor Aa)
- vegfab (vascular endothelial growth factor Ab)
